Gene list: Pectus carinatum
Species: Homo sapiens
Database: Enrichr library Rare Diseases GeneRIF ARCHS4 Predictions
Set type: genes associated with a disease
Resource: https://www.ncbi.nlm.nih.gov/gene/about-generif

Genes (200):
ROBO1, RPAP2, TJP1, BDKRB2, CDH2, FAT4, ITGB1, FERMT2, MRC2, RC3H2, FRK, JCAD, ARHGEF12, NFATC4, FGFR1, PAM, CFAP54, TMTC1, DST, NFAT5, COL5A1, QSOX1, FNDC3B, TMEM47, SFT2D2,
VGLL3, MYH10, LPP, ADGRA2, PARVA, TMEM45A, GPX8, ADAMTS5, ARHGEF17, MIB1, GLI3, OSMR, NID2, PALLD, COL5A2, EXT1, CDC42BPA, LAMB1, PTPRS, PTPN13, FBLN1, COL4A5, TIMP2, LTBP2, CCDC80,
COL6A3, PTGIS, SCARF2, CALU, COL1A1, ISLR, SERPINH1, WDFY3, TEAD1, TENM4, LAMB2, MIPOL1, NEO1, CLMP, CD248, DYNC1H1, IRS1, KIRREL1, DDR2, TRIO, PTPN14, MXRA7, BMPR2, P3H3, PTPRK,
ADAMTSL3, SMARCA1, BLOC1S6, KDM5B, ZBTB20, HOOK3, FBLN2, DOCK1, SPARC, PTGFRN, MXRA5, ASB3, RBFOX2, DOCK7, PKD2, GPC6, MKLN1, PCDHGA12, BLTP1, LOXL1, DIP2C, ASAP3, SEPTIN11, LTBP1, FSIP2,
DNAJC10, MRGPRF, PCDHGB5, ATP2B4, ARHGAP21, EIF4G3, PCYOX1, NF1, PCOLCE, PSD3, TNKS, PLEKHA5, FNDC3A, ADGRA3, SBF2, MPDZ, FN1, ADAMTS12, PXDN, CDON, PRRX1, DCHS1, CLASP1, HEG1, EXOC6B,
IL17RD, BOC, AFF4, NID1, FKBP9, LRP1, ADGRL2, PTK7, GLG1, C1orf198, ADAM33, PEAK1, MACF1, CDH11, SH3PXD2B, MGA, FBN1, ZDBF2, EVC, ATP9B, CAMSAP2, HDLBP, RABGAP1, COL6A1, MMP2,
ZFYVE9, GAS1, MXRA8, PTK2, LPAR1, SH3PXD2A, WNT2, FSTL1, ZNF621, COL1A2, LAMA4, ADAMTS2, SYNE2, COL11A1, ADAMTS7, EMILIN1, LRP6, CTNNB1, NEDD4, PDGFRB, COL3A1, RAI14, LOX, BACE1, LAMC1,
PLEKHG1, PAMR1, UGGT2, COL16A1, REV3L, CPLANE1, ASCC3, ALDH1L2, VASN, FAM114A1, NCKAP1, PIK3C2A, COL6A2, TAOK1, DENND4C, KIAA1328, TWIST2, INTU, PDGFRA, SLIT3, TWSG1, RECK, CKAP4, COL12A1, EFEMP2
